PMC2383925__F9
Homo sapiens, Harmonizome dataset PFOCR Pathway Figure Associations 2024

MiRNA model for the molecular pathogenesis of recurrent ovarian cancer (Pathway Figure Optical Character Recognition, )

Study: PMC2383925
Link: https://pfocr.wikipathways.org/figures/PMC2383925__F9.html
Set type: pathway
Association: protein-pathway associations extracted from figures in published literature
Measurement: association by literature curation

Genes (7):
- BCL2 (BCL2 apoptosis regulator)
- BRAF (B-Raf proto-oncogene, serine/threonine kinase)
- EGF (epidermal growth factor)
- FGFR2 (fibroblast growth factor receptor 2)
- KRAS (KRas proto-oncogene, GTPase)
- MMP9 (matrix metallopeptidase 9)
- USF2 (upstream transcription factor 2, c-fos interacting)
